Disease: non-syndromic X-linked intellectual disability 107
Species: Caenorhabditis elegans
Database: Alliance of Genome Resources disease annotations
Description: A non-syndromic X-linked intellectual disability characterized by mild to moderate intellectual disability that has material basis in heterozygous or hemizygous mutation in CXorf56 on chromosome Xq24.
Identifier: DOID:0112054
Synonyms: INTELLECTUAL DISABILITY, X-LINKED 107; MRX107; XLID107; X-linked intellectual developmental disorder 107; X-linked mental retardation 107
Parent terms: is a non-syndromic X-linked intellectual disability; is a X-linked dominant disease
Evidence codes: IEA electronic annotation

Associated genes (1):
- Y66D12A.8 (STING ER exit protein): implicated via orthology, IEA based on STEEP1 (Hsa)
